Phenotype: oxygen consumption variant
Species: Caenorhabditis elegans
Database: WormBase phenotype annotations
Description: Variations in the process of gaseous oxygen intake between an organism and its environment compared to control animals.
Identifier: WBPhenotype:0002141
Parent terms: is a energy expenditure variant
Child terms with annotated genes: oxygen consumption decreased (38); oxygen consumption increased (7)

Genes whose perturbation gives this phenotype (4):
- atfs-1 (Stress activated transcription factor atfs-1): (allele) WBPaper00042171
- T14B4.19 (Tantalus domain-containing protein): (allele) WBPaper00065364
- rol-6 (Cuticle collagen rol-6): (allele) WBPaper00065364
- sdhb-1 (Succinate dehydrogenase): (RNAi) WBPaper00042217

Further genes annotated to more specific terms (40):
- aak-2 (5'-AMP-activated protein kinase catalytic subunit alpha-2)
- acox-1.4 (Acyl-coenzyme A oxidase acox-1.4)
- acs-4 (long-chain-fatty-acid--CoA ligase)
- acs-5 (Long-chain-fatty-acid--CoA ligase)
- acy-3 (adenylate cyclase)
- atgl-1 (PNPLA domain-containing protein;Patatin-like phospholipase domain-containing protein atgl-1)
- C30H6.9 (Altered inheritance of mitochondria protein 36, mitochondrial)
- clk-1 (NADPH-dependent 3-demethoxyubiquinone 3-hydroxylase, mitochondrial)
- clk-10
- clk-2 (Telomere length regulation protein clk-2)
- clk-3
- clk-4
- clk-5
- clk-6
- clk-7
- clk-9
- cox-5B (COX5B-domain-containing protein)
- cpt-6 (Choline/carnitine acyltransferase domain-containing protein)
- daf-2 (Insulin-like receptor subunit beta;Protein kinase domain-containing protein;receptor protein-tyrosine kinase)
- dbd-5 (uncharacterized protein)
- F26E4.14 (ncRNA)
- fahd-1 (Oxaloacetate tautomerase fahd-1, mitochondrial)
- flp-18 (SVPGVLRF-amide 3)
- frh-1 (Frataxin, mitochondrial)
- gei-8 (Nuclear receptor corepressor 1)
- gstk-1 (Glutathione S-transferase kappa 1)
- gstk-2 (Glutathione s-transferase kappa 2)
- haf-1 (HAlF transporter (PGP related))
- lid-1 (AB hydrolase-1 domain-containing protein;Abhydrolase domain-containing protein lid-1)
- mev-1 (Succinate dehydrogenase cytochrome b560 subunit, mitochondrial)
- nduf-7 (putative NADH dehydrogenase)
- nol-53 (Ribosome biogenesis protein NOP53)
- phb-1 (Mitochondrial prohibitin complex protein 1)
- phb-2 (Mitochondrial prohibitin complex protein 2)
- sdha-1 (Succinate dehydrogenase)
- sdha-2 (Succinate dehydrogenase)
- sdhd-1 (Putative succinate dehydrogenase)
- spg-7 (AFG3-like protein spg-7)
- tpk-1 (thiamine pyrophosphokinase 1)
- ulp-4 (Ubiquitin-like protease 4)
